Organism: Homo sapiens
Source: Alliance of Genome Resources disease annotations
Evidence codes: IEA electronic annotation; IEP expression pattern

Associated genes (2):
- KDR (kinase insert domain receptor): marker, IEP PMID:31596310 | implicated via orthology, IEA based on Kdr (Rno)
- VEGFA (vascular endothelial growth factor A): marker via orthology, IEA based on Vegfa (Rno)

Disease: adhesions of uterus
A uterine disease that is characterized by the presence of scar tissue which attaches the uterus to another structure.
Identifier: DOID:13812
Synonyms: band of uterus; intrauterine adhesions; intrauterine synechiae
Parent terms: is a uterine disease
